Organism: Homo sapiens
Source: Biocyc, Enrichment Map gene sets

Genes (12):
LALBA, B4GALT1, B4GALT2, GCNT3, ST6GALNAC6, FUT3, B4GALT4, ST6GAL1, B3GALT5, B3GNT2, FUT2, ST3GAL3

Pathway: human milk oligisaccharides biosynthesis
Identifier: PWY-8459
